NONMMUG014903
Mus musculus, miEAA, NPInter mature

microRNAs (18):
- mmu-miR-128-3p
- mmu-miR-1298-5p
- mmu-miR-133b-3p
- mmu-miR-133c
- mmu-miR-143-3p
- mmu-miR-15a-5p
- mmu-miR-22-3p
- mmu-miR-296-5p
- mmu-miR-342-3p
- mmu-miR-378a-3p
- mmu-miR-381-3p
- mmu-miR-409-3p
- mmu-miR-5124b
- mmu-miR-532-5p
- mmu-miR-539-3p
- mmu-miR-544-5p
- mmu-miR-6369
- mmu-miR-6539
